Organism: Aspergillus nidulans FGSC A4
Source: Gene Ontology annotations
Aspect: biological process
Evidence codes: IBA biological aspect of ancestor

Genes annotated directly (1):
- ANIA_05857 (putative phospholipid metabolism enzyme regulator): involved in, IBA

GO term: protein localization to vacuolar membrane
A process in which a protein is transported to, or maintained in, a location within a vacuolar membrane.
Identifier: GO:1903778
Synonyms: protein localisation in vacuolar membrane; protein localisation to vacuolar membrane; protein localization in vacuolar membrane
Parent terms: is a protein localization to membrane; is a protein localization to vacuole
